Organism: Homo sapiens
Source: Enrichr library Rare Diseases AutoRIF ARCHS4 Predictions
Set type: genes associated with a disease
Resource: https://amp.pharm.mssm.edu/geneshot/

Genes (200):
LAMP1, KCNN4, SMG5, CD81, CLPTM1, NFKB1, MOGS, NFKB2, MYH9, ARL8A, ISY1-RAB43, DNM2, ZDHHC5, ANXA6, PLAUR, RELB, MAFG, PLEKHO2, TSPAN4, C1QA, FURIN, PHRF1, ARHGEF11, C1QC, CCRL2,
PIM3, GNAI2, DOT1L, SIGLEC1, RAB7B, CCDC71, TMBIM1, CTSD, UBE2Z, METRNL, CCR5, SBNO2, PSAP, TNS3, BCL3, AP1B1, NUCB1, CRTAP, MGAT1, PKM, PDXK, IRF5, TAOK2, ZNF710, GRAMD1A,
FCGRT, GAA, CLUH, TRAF1, FHOD1, UNC93B1, TOM1, HTT, ENG, STAT5A, GNS, SEPTIN9, IER3, CLCN7, ACP2, PFKFB3, CD274, EHD1, SPHK1, CTSB, PLEKHM2, SEC61A1, OGFR, CYFIP1, MMP9,
NFE2L1, CD163, PNPLA6, ARHGAP10, PLXND1, PPIF, SPSB1, MYO9B, TMEM63B, WDR1, PTPN1, RAPGEF1, INF2, HEXB, CH507-9B2.1, PPP6R1, B4GALT5, MYO1E, CEBPB, ANXA11, BLTP2, SLAMF8, NCOR2, VAC14, PI4K2A,
GAK, WDR81, MAN2B1, LGALS9, TPCN1, MINK1, TICAM1, RPTOR, EPOP, ADCY3, TBC1D2B, PIP5K1C, TFE3, DPP7, SQOR, KCNAB2, TLN1, ZC3H12A, CENPB, TRAF3, LHFPL2, ANAPC2, EMILIN2, CTSH, CHPF2,
ATXN7L3, RAB5C, GRINA, CAPG, CAPNS1, CREG1, PPARD, TBC1D9B, UPF1, GANAB, FTL, RNF19B, KLF16, SZRD1, ACP5, USF2, FLII, GRN, SUPT6H, CD68, USP19, IL1RN, LILRB4, CXCL3, ATP13A3,
MMP14, PLD3, ADPRH, SCAF1, AGPAT3, SLC15A3, SRC, MAPKAPK2, CDC37, TNIP1, PML, GPR84, NOP9, RAB35, NEK6, FMNL3, SBF1, ICAM1, MMP19, TRIM25, NFKBIE, U2AF2, TRIP10, CTSZ, CAPZB,
CHST11, EHD4, APH1A, RNH1, CD40, MAPKAP1, LRRC59, NINJ1, CMTR1, USP12, CSF1R, AMPD3, GM2A, CHMP4B, SLC43A3, SDF4, SIRPA, ABCD1, EIF4G1, ARHGAP31, PPP1R9B, ABCC1, XAB2, SART1, ARHGEF2

Gene set: Mycobacterium Xenopi
